Transcription factor: Trim32 (tripartite motif-containing 32)
Species: Mus musculus
Database: TFLink, small- and large-scale evidence

Targets (1):
Ccl20
